kinethmoid bone
Danio rerio, Alliance of Genome Resources curated wild-type expression

Small median unpaired dermal sesamoid bone in the premaxillary-ethmoid ligament between the mesethmoid and the premaxilla that enhances the protractability of the upper jaw. It forms in the premaxillary-ethmoid ligament. The kinethmoid arose de novo in the ancestor of Cypriniformes, the only group within Ostariophysi, in which it is found (Fink and Fink, 1981).

Identifier: ZFA:0001406
Parent terms: is a dermal bone; part of olfactory region; part of dermatocranium; part of chondrocranium
Aspect: zebrafish anatomy

Genes expressed here (1):
- fgf8a (fibroblast growth factor 8a): (Adult, RNA in situ) PMID:17448458
